Organism: Homo sapiens
Source: Harmonizome dataset CCLE Cell Line Gene CNV Profiles
Set type: cell line
Association: gene-cell line associations by copy number variation of gene across cell lines
Measurement: copy number variation by microarray

High copy number (719):
FER1L6-AS1, FAM91A1, TMEM65, FER1L6, RBL2, SLC25A53, LINC00221, ZNF813, CPAMD8, ZBTB20, CACTIN, SMIM24, FZR1, CACTIN-AS1, TBXA2R, DOHH, GIPC3, TEKTIP1, HMG20B, MFSD12, PIP5K1C, TJP3, ZFR2, MRPL54, MATK,
RAX2, APBA3, DAPK3, MIR637, SNORD37, EEF2, NMRK2, ATCAY, ZBTB7A, PIAS4, PARP8, EMB, LOC401177, TLE6, DIRAS1, THOP1, SGTA, SLC39A3, ZNF556, ZNF554, ZNF555, S1PR4, GNA15, ZNF57, ZNF77,
GNA11, TLE5, TLE2, NCLN, BASP1-AS1, BASP1, EFNA2, FAM174C, SRD5A1, MIR4278, TENT4A, LINC01018, UBE2QL1, LINC02145, MED10, CFAP90, FASTKD3, NFIC, ADCY2, CELF5, HCN2, POLRMT, RNF126, FGF22, BSG,
LINC01020, ICE1, CEL, SH2D3A, TRIP10, GPR108, GTF2F1, SLC25A41, MIR1227, SF3A2, PLEKHJ1, AMH, MIR4321, KHSRP, MIR3940, ACER1, ALKBH7, PSPN, CLPP, JSRP1, PEAK3, OAZ1, TNFSF9, TUBB4A, CD70,
TNFSF14, C3, ADAMTS16, MISP, PALM, PCSK4, ADAMTSL5, REEP6, PLK5, SLC25A23, C19orf25, MEX3D, MBD3, APC2, GAMT, DAZAP1, IRX2-DT, IRX2, MYO10, LOC442132, ZNF622, RETREG1, UQCR11, TINCR, SAFB2,
SAFB, MTRR, CDH18, MARCHF11, NSUN2, CIRBP-AS1, CIRBP, MIR4458, MIR4458HG, LOC729506, CREB3L3, SIRT6, MAP2K2, MUM1, GZMM, CDC34, PRSS57, FSTL3, FBXL7, MIR4636, TAS2R1, SNHG18, SNORD123, LOC646719, SLC1A3,
MROH2B, PTGER4, TTC33, LOC100506548, RPL37, SNORD72, CARD6, PRKAA1, GDNF, RIMOC1, FBXO4, NUP155, CPLANE1, NIPBL, C2CD4C, ATPSCKMT, IRX1, SHC2, TARS1, LOC340113, SLC45A2, RXFP3, ADAMTS12, DAB2, C9,
AMACR, C1QTNF3, TTC23L, RAD1, DNAJC21, BRIX1, AGXT2, FYB1, LSM7, LINGO3, RICTOR, DOT1L, IRX4, MRPL36, NDUFS6, MIR4277, PRDM9, LOC340107, NDUFS7, CRB3, RPS15, LINC01019, GADD45B, TIMM13, LMNB2,
NRTN, MICOS13, ATP8B3, RPL36, HSD11B1L, TMPRSS9, ZNRF4, SPPL2B, WDR70, PLPP2, NDUFA11, LOC100128568, CAPS, VMAC, RANBP3, ANKRD24, CDH9, PRR22, DUS3L, LRRC14B, LONP1, CCDC127, LSP1P3, PLEKHG4B, MIER2,
RFX2, CCL28, HMGCS1, SELENOP, LOC153684, LOC648987, ANXA2R, LOC100132356, NIM1K, ZBTB35, SPEF2, IL7R, PLCXD3, BTBD2, OXCT1, NADK2, LMBRD2, MIR580, SKP2, C7, ROPN1L, ANKRD33B, MARCHF6, CCT5, CAPSL,
UGT3A2, UGT3A1, SEMA5A, PURPL, ABHD17A, DAP, SUB1, NPR3, CSNK1G2-AS1, SCAMP4, ADAT3, CMBL, KLF16, PRLR, LOC285692, RAI14, EGFLAM-AS4, EGFLAM, OSMR, TCF3, ARHGAP45, POLR2E, GPX4, SBNO2, GRIN3B,
TMEM259, CNN2, FUT3, WDR18, FUT5, MIR3650, MIR4745, FUT6, PTPRS, PTBP1, MIR3187, PLPPR3, ACSBG2, LOC728613, CFD, ELANE, PRTN3, AZU1, MIR4637, OTULINL, MIR1909, LOC100288123, REXO1, PMCHL1, OTULIN,
ANKH, MIDN, ATP5F1D, LOC100130744, EBI3, KISS1R, SDHA, PDCD6, SLC9A3-OT1, C1QTNF3-AMACR, MIR4456, AHRR, EXOC3-AS1, EXOC3, SLC9A3, CCDC152, GHR, TMEM267, PAIP1, C5orf34, CSNK1G2, MRPS30, RANBP3L, CBARP, NNT,
ZFR, STK11, DROSHA, MIR4279, C5orf22, MTMR12, CDH6, VAV1, DNAH5, IZUMO4, AP3D1, MOB3A, MLLT1, ABCA7, CDH11, SDHAP3, CDH12, ARID3A, TRIP13, CLPTM1L, MIR4457, ONECUT3, CATSPERD, C6, R3HDM4,
SLC6A3, TPGS1, MEIG1, MADCAM1, CIMAP1D, FGF10, MKNK2, SHD, FSD1, TMIGD2, MPND, YJU2, STAP2, MIR4719, SH3GL1, MIR4747, CLEC4G, CD209, CLEC4GP1, CLEC4M, LOC100128573, PEX11G, SAXO5, LIFR, UHRF1,
BRD9, EVI5L, LYPLA2P2, FLJ22184, LPCAT1, KDM4B, LINC00922, DENND1C, CTXN1, TGFBR3L, SNAPC2, TIMM44, MED16, MIR4635, NKD2, LOC100506688, LRRC8E, MAP2K7, DPP9, DPP9-AS1, GUSBP1, MIR4746, UBXN6, CHAF1A, PLIN4,
HDGFL2, FCER2, PCP2, PET100, XAB2, CAMSAP3, ZNF358, MCOLN1, GNG7, SOAT1, CEP72, PNPLA6, SLC6A19, LIN52, CCL25, ELAVL1, TICAM1, MIR7-3HG, MIR7-3, FEM1A, AXDND1, ARRDC5, PLIN3, FLJ25758, ADGRE4P,
RETN, STXBP2, MCEMP1, TRAPPC5, ARHGEF18, HCN1, LRG1, PLIN5, CERS4, CDH10, SLC6A18, FBN3, CHST6, TMEM170A, ADAT1, GABARAPL2, TERF2IP, KARS1, CLEC18C, PDZD2, CTRB2, ZFP1, LDHD, SEMA6B, ADGRE1,
MACROD2-AS1, TERT, MYC, WDR59, CFDP1, GOLPH3, INSR, ADAMTS10, MBD3L5, MBD3L3, MBD3L4, MBD3L2, ZNF557, ZNRF1, CTRB1, TPPP, MARCHF2, HNRNPM, BCAR1, KANK3, RPS28, ANGPTL4, MIR4999, RAB11B-AS1, ACTL9,
MYO1F, RAB11B, TRIO, ZNF414, PRAM1, PLA2G6, LINC01194, TIPE1, MYDGF, CHIA, TMED1, MIR4748, MIR199A1, C19orf38, OR2Z1, OR7E24, ZNF559-ZNF177, ZNF559, ZNF699, ZNF177, OR7D4, ZNF266, MBD3L1, ZNF558, OR7D2,
MUC16, ZNF317, SNORA46, SNORA50A, GINS3, NDRG4, SETD6, SLC38A7, NDUFA7, CTNND2, GOT2, TIMM29, YIPF2, CARM1, CNTNAP4, ILF3-DT, OR7G1, OR7G3, OR1M1, OR7G2, PRKACA, SAMD1, LOC113230, RLN3, ZNF121,
ZNF561-AS1, ZNF562, ZNF561, SPMAP2, CNOT1, LOC642426, ZDHHC11, NDUFB7, MIR639, DNAJB1, TECR, ATG4D, MIR1238, CLEC17A, MIR638, QTRT1, SLC44A2, ILF3, DNM2, ZNF812P, ASF1B, PALM3, IL27RA, FBXL12, ZNF846,
UBL5, PIN1, ZNF560, GIPC1, PTGER1, TMEM231, CDKN2D, KRI1, AP1M2, MYO18B, OR7C1, ZNF333, CHST5, ZNF426, DCAF15, RFX1, ADGRL1, LOC100507373, SMARCA4, SPC24, KEAP1, OR7A17, OR7A5, OR7A10, CCDC159,
SWSAP1, PLPPR2, TMEM205, RAB3D, ADGRE2, TTTY22, PODNL1, PKN1, RDH8, SHFL, C3P1, COL5A3, OLFM2, LDLR, ZNF490, SNORD105B, SNORD105, PPAN, ANGPTL6, EIF3G, P2RY11, PPAN-P2RY11, S1PR5, MRPL4, MIR4322,
S1PR2, DNMT1, ICAM1, ICAM4, ICAM5, ACP5, ZNF653, PRKCSH, CNN1, ODAD3, ELAVL3, ZNF627, RGL3, ELOF1, ECSIT, EPOR, CC2D1A, OR4F17, ADGRE5, CRYBB2P1, TSPAN16, FDX2, ZGLP1, RAVER1, BRD4,
EPHX3, ZNF763, ZNF625, ZNF433, ZNF136, ZNF878, ZNF844, CDC37, MIR1181, MIR5704, NANOS3, MIR181C, BRME1, MIR181D, MIR23AHG, MIR27A, MIR24-2, MIR23A, C19orf53, OR7C2, ZNF700, ZNF439, ZNF69, KANK2, ANGPTL8,
ZNF791, SLC12A7, ICAM3, ADGRE3, ZNF441, ZNF833P, ZNF823, ZNF20, ZNF788P, ZNF625-ZNF20, YJU2B, MRI1, TYK2, SLC1A6, ZSWIM4, ZNF564, ZNF44, TEKTL1, ZNF491, ZNF440, DOCK6, SNORD41, FBXW9, DHPS, WDR83,
MAN2B1, WDR83OS, TNPO2, GET3, TRIR, DNASE2, HOOK2, BEST2, CD320, NOTCH3, DDX39A, ZNF563, ZNF442, STX10, IER2, NACC1, TRMT1, LYL1, FARSA, GCDH, KLF1, SYCE2, GADD45GIP1, RAD23A, CALR,
RTBDN, MAST1, JUNB, RNASEH2A, PRDX2, CASP14, ZNF709, PDE4A, ZNF799, LINC01002, HACL2, SYDE1, DAND5, OR1I1, ZNF443, CACNA1A, NFIX, OR10H2, IKZF3

Low copy number (535):
ANXA6 SLC12A6 NOP10 ZCCHC4 HYDIN ACSL1 HACD2 OR4N4 FMN2 RORA CSH2 GH2 KRT84 GRK5 ZW10 ABCG2 RB1 CSH1 CASC8 POU5F1B PCAT1 LRATD2 SAMD12 OR4M2 RRM2
ZNF572 LINC00964 SQLE TRIB1 ODF4 LINC00861 IRGM WASHC5 TATDN1 NDUFB9 RNF139 ZNF300 GPX3 ZNF300P1 TYW2 LOC145837 RPLP1 KIF23 SKOR1 C15orf61 IQCH-AS1 CLN6 CALML4 RAB11A FEM1B
TNIP1 MIR4312 ANP32A-IT1 SPESP1 CHEK2P2 LCTL NSMCE2 IGDCC3 SNAPC5 RPL4 SNORD18C SNORD18A SNORD16 SNORD18B SCARNA14 IGDCC4 PARP16 TIPIN MIR4511 DENND4A AAGAB MAP2K5 IQCH MIR4311 EWSAT1
GLCE CLPX CILP NR2E3 SMAD6 DIS3L DPP8 SLC24A1 PDCD7 CORO2B ANP32A UBAP1L KBTBD13 SPG21 ANKDD1A RASL12 SLC51B ADPGK-AS1 LARP6 THAP10 INTS14 TLE3 MIR629 SENP8 PPIB
SNX22 ITGA11 PAQR5 LINC00593 ZWILCH HACD3 PLEKHO2 PIF1 MTFMT GOLGA6B MIR630 BBS4 HIGD2B CT62 MEGF11 MAP2K1 HCN4 PIAS1 LRRC49 CIAO2A SNX1 NOX5 RBPMS2 MIR1272 ADPGK
HEXA HEXA-AS1 TMEM202 GRAMD2A SMAD3 USP3 PCLAF OAZ2 REC114 CD276 INSYN1 SLC36A2 LOC727924 LRRFIP1 C2CD4A TBC1D21 GM2A CCDC69 DAPK2 FBXL22 USP3-AS1 ISLR2 LOC283731 ISLR STRA6
RMND5A RNF103-CHMP3 STOML1 C2CD4B ATOX1 GOLGA6A SLC36A1 NPTN CELF6 PKM NEO1 LOXL1-AS1 UACA APH1B LACTB LOXL1 VPS13C LOC100272216 SPARC STXBP5-AS1 CSNK1G1 TRIP4 GTF2H2C_2 GTF2H2C PARP6
MPI FAM219B LOC729739 CYP11A1 RAB8B CA12 RPS27L TPM1 G3BP1 HBEGF EDC3 CYP1A1 CLK3 SEMA7A SCAMP2 MIR4313 CIMAP1C DNM1P35 MAN2C1 MIR631 NEIL1 GOLGA6C GOLGA6D COMMD4 IMP3
SNX33 CSPG4 SNUPN PCDHB2 SLC25A2 TAF7 PCDHB4 PCDHB6 PCDHB5 PCDHB18P PCDHB19P PCDHB15 PCDHB14 PCDHB1 PCDHGB8P RPP25 COX5A PPCDC ADRB2 MGC15885 CHRNA5 CHRNA3 CHRNB4 MIR190A SH3TC2
AFAP1L1 MIR145 MIR143 IL17B SLC4A9 GUSBP3 IK CD14 DND1 TMCO6 NDUFA2 WDR55 MIR3655 EIF4EBP3 APBB3 SLC35A4 SRA1 ETF1 SNORD63 HSPA9 WNT8A CDC23 KIF20A FAM53C REEP2
IGIP PURA MIR549A HDAC3 ARAP3 LOC100505658 RELL2 FCHSD1 TMC3 STARD5 ARID3B UBL7 UBL7-DT PCDHB17P CFAP161 MGAT4B MIR1229 LTC4S RCN2 MAML1 CANX VTRNA1-1 VTRNA1-3 LMAN1L CSK
CPLX3 ULK3 MIR4513 TSPAN3 TBC1D9B SPATA31J1 MAPK9 PRMT2IP FBXO22-AS1 FBXO22 UBE2Q2 PTPN9 IDH3A PCDHB3 PCDHA13 PCDHA12 PCDHAC1 PCDHAC2 PCDHB16 SCAMP5 LOC645752 HYKK CSNK1A1 CRABP1 ACSBG1 SKIC8
DNAJA4 PSMA4 CCDC33 CD74 TCOF1 RPS14 ARSI CAMK2A GRPEL2 PCYOX1L MYOZ3 RBM22 HARS2 ZMAT2 HARS1 CYP1A2 GFRA3 CDC25C SNORA74A SNHG4 KDM3B SCGB3A1 EGR1 NRG4 ARHGEF37
HMGXB3 SLC26A2 TIGD6 PDE6A PFDN1 CYSTM1 CEMIP PCDHB7 PCDHB8 SQSTM1 MRNIP VTRNA1-2 BCL2A1 ST20-AS1 ZFAND6 LINC00597 ECSCR SPINK6 SPINK7 MIR340 C5orf46 MIR628 SPINK14 HMG20A PIGB
MORF4L1 CTSH SIN3A ADAMTS7 FBXO38 SAXO2 HTR4 PCDHB12 PCDHB13 PCDHB11 LOC253044 ADAMTS7P1 GLRA1 GOLGA6L10 CDX1 RUFY1 CPEB1 FOXB1 ANKHD1 ANKHD1-EIF4EBP3 CBY3 SYNPO DCTN4 TYRO3P SMIM3
ETFA BRD8 NME5 FAM13B PKD2L2 MYOT OR2Y1 CNOT6 GPRIN1 RNF44 CDHR2 FLT4 MIR4281 SNCB LOC100507387 SPRY4 DIAPH1 ABHD17C GNPDA1 RNF14 IL16 MIR4514 MESD TLNRD1 POLR2M
PCDH1 LOC729080 NPY6RP RASGRF1 LINC00927 ST20 SCGB3A2 HNRNPH1 DBN1 PFN3 F12 PRR7 IREB2 FAM193B B4GALT7 PDLIM7 DOK3 TMED9 DDX41 STING1 SLC23A1 PROB1 SPATA24 MZB1 RSL24D1
PIERCE2 RAB27A RNF130 PYGO1 ARIH1 PCDHB9 PCDHB10 SH2D7 LOC91450 TBC1D2B SPINK9 LINGO1 MEX3B PRTG NDFIP1 SLC6A7 CARMN GCNT3 NDST1 MIR5197 RMND5B NHP2 N4BP3 GMCL2 FAM153CP
PROP1 ARL10 KIAA1191 HEIH LINC00847 NOP16 HIGD2A MGAT1 FAF2 CLTB HNRNPA0 PCDH12 MIR184 ANKRD34C FAH PRR7-AS1 GRK6 SLC34A1 DNAJC18 LOC285629 CCPG1 DNAAF4 RNF145 UBLCP1 MCF2L
EFL1 LOC646938 POU4F3 ZNF280D FGFR4 LSM11 C15orf40 HSP90AB4P THG1L C5orf52 RAMAC SCARNA15 FSD2 WHAMM FAM81A MTSS1 BNIP2 ZFP62 MATR3 SIMC1 NRG2 EIF4E1B MXD3 RAB24 PRELID1
CSF1R PPARGC1B SLC36A3 LINC00926 DELE1 BTNL9 LOC202181 SPINK1 ST20-MTHFS MTHFS AQP9 RGS14 CXXC5 LMAN2 MINAR1 CLINT1 ZNF879 ZNF354C ADRA1B GFPT2 SLU7 PTTG1 C1QTNF2 ZBED8 MIR3142
MIR146A FABP6 LOC285626 DNAAF4-CCPG1 PPP2R2B-IT1 GPR151 TCERG1 LARS1 RBM27

Gene set: CORL279
disease: carcinoma, small cell (Cell Line Ontology, CLO_0002589)
